Organism: Xenopus laevis
Source: Gene Ontology annotations
Aspect: cellular component
Evidence codes: IEA electronic annotation

Genes annotated directly (1):
- taf1b.L: part of, IEA

GO term: RNA polymerase I core factor complex
A RNA polymerase I-specific transcription factor complex that is required for the transcription of rDNA by RNA polymerase I. In yeast the complex consists of Rrn6p, Rrn7p, and Rrn11p.
Identifier: GO:0070860
Parent terms: is a RNA polymerase I transcription regulator complex
